MAP kinase tyrosine/serine/threonine phosphatase activity
Bos taurus, Gene Ontology annotations

Catalysis of the reaction: MAP kinase serine/threonine/tyrosine phosphate + H2O = MAP kinase serine/threonine/tyrosine + phosphate.

Identifier: GO:0017017
Synonyms: dual-specificity MAP kinase phosphatase activity
Parent terms: is a protein tyrosine/serine/threonine phosphatase activity; is a MAP kinase phosphatase activity
Aspect: molecular function
Evidence codes: IBA biological aspect of ancestor; IEA electronic annotation

Genes annotated directly: enables, IEA; IBA (5):
DUSP10, DUSP16, DUSP6, DUSP8, DUSP9

Genes annotated directly: enables, IEA (8):
DUSP1, DUSP21, DUSP14, DUSP2, DUSP7, DUSP18, DUSP5, DUSP4
